Phenotype: transgene expression reduced (part 1 of 2)
Species: Caenorhabditis elegans
Database: WormBase phenotype annotations
Description: Any decrease in the intensity of expression of a gene product produced by exogenous DNA that has been introduced into the organism compared to its expression in control animals.
Identifier: WBPhenotype:0001278
Parent terms: is a level of transgene expression variant
Child terms with annotated genes: transgene expression reduced male (9); transgene expression reduced hermaphrodite (2); transgene expression undetectable (77)

Genes whose perturbation gives this phenotype (953):
- rps-18: (RNAi) WBPaper00046421
- R151.12: (RNAi) WBPaper00046421
- atf-6: (allele) WBPaper00041022
- rpl-3: (RNAi) WBPaper00041129
- nhr-76: (RNAi) WBPaper00044293
- egl-8: (RNAi) WBPaper00033094
- sir-2.1: (RNAi) WBPaper00034717
- ccch-1: (RNAi) WBPaper00048645
- C06E4.6 (DeHydrogenases, Short chain): (RNAi) WBPaper00046421
- rps-26: (RNAi) WBPaper00043917
- snr-2: (RNAi) WBPaper00043917
- pri-2: (RNAi) WBPaper00042204
- acs-1: (RNAi) WBPaper00031865; (RNAi) WBPaper00041129
- sdc-2: (RNAi) WBPaper00049830
- dbl-1: (RNAi) WBPaper00029438
- sem-2: (RNAi) WBPaper00048645
- Y48G1C.13: (RNAi) WBPaper00031865
- cdc-5L: (RNAi) WBPaper00048645
- mec-3: (allele) WBPaper00001871
- lin-25: (allele) WBPaper00005344
- lpd-2: (RNAi) WBPaper00048645
- his-6: (RNAi) WBPaper00041129
- mig-6: (RNAi) WBPaper00042204
- tag-68 (Mothers against decapentaplegic homolog): (RNAi) WBPaper00048645
- swsn-1: (allele) WBPaper00054564; (RNAi) WBPaper00040863; (RNAi) WBPaper00040280; 2 more
- snr-3: (RNAi) WBPaper00042355
- F59B2.8: (RNAi) WBPaper00029221
- K03A11.8: (allele) WBPaper00045065
- dlk-1: (RNAi) WBPaper00049830
- ndab-2: (RNAi) WBPaper00042204
- utx-1: (RNAi) WBPaper00035979
- sys-1: (RNAi) WBPaper00031416; (RNAi) WBPaper00033137; (RNAi) WBPaper00045459
- nhr-153: (RNAi) WBPaper00048645
- gsp-2: (RNAi) WBPaper00065308
- ufd-1: (RNAi) WBPaper00049830
- dcaf-13: (RNAi) WBPaper00042204
- eif-4A3: (RNAi) WBPaper00043917
- rab-1: (RNAi) WBPaper00006488
- C28A5.t2 (tRNA-Arg): (RNAi) WBPaper00048645
- asfl-1: (RNAi) WBPaper00065308
- C16D2.1: (RNAi) WBPaper00040863; (RNAi) WBPaper00048645
- ast-1: (RNAi) WBPaper00040863; (RNAi) WBPaper00048645
- zfr-1 (DZF domain-containing protein): (RNAi) WBPaper00048645
- cul-1 (Cullin-1): (RNAi) WBPaper00029221
- C30H6.9: (allele) WBPaper00041370
- ifa-4: (RNAi) WBPaper00042204
- sptl-1: (RNAi) WBPaper00041129; (RNAi) WBPaper00049830
- taf-10: (RNAi) WBPaper00004890
- Y37E11AM.4: (RNAi) WBPaper00042204
- mig-1: (allele) WBPaper00024898
- epg-6: (allele) WBPaper00042320
- rict-1: (allele) WBPaper00045812; (allele) WBPaper00053668; (RNAi) WBPaper00045460
- ten-1: (RNAi) WBPaper00049830
- dpy-2: (allele) WBPaper00058872
- nuo-4: (RNAi) WBPaper00042204
- ndub-8: (RNAi) WBPaper00042204
- cit-1.1: (RNAi) WBPaper00005411
- taf-9: (RNAi) WBPaper00004890
- mrpl-28: (RNAi) WBPaper00042204
- pas-1: (RNAi) WBPaper00046421
- lsy-2: (RNAi) WBPaper00041129; (RNAi) WBPaper00048645
- Y106G6E.1: (RNAi) WBPaper00031865
- sox-3: (RNAi) WBPaper00048645
- cebp-2: (RNAi) WBPaper00048645
- F40G12.2: (RNAi) WBPaper00046421
- W09D6.5: (RNAi) WBPaper00046421
- pas-5: (RNAi) WBPaper00039783; (RNAi) WBPaper00041129
- ceh-28: (allele) WBPaper00045065
- nol-14: (RNAi) WBPaper00042204
- E01A2.9: (RNAi) WBPaper00054913
- pan-1: (RNAi) WBPaper00043917
- uaf-2: (RNAi) WBPaper00048645
- sams-1 (putative S-adenosylmethionine synthase 1): (RNAi) WBPaper00040386
- akir-1: (RNAi) WBPaper00054913
- cyp-33D3: (RNAi) WBPaper00046421
- lev-10: (RNAi) WBPaper00042204
- dbr-1: (RNAi) WBPaper00041129
- png-1: (allele) WBPaper00049977; (allele) WBPaper00056554
- lin-13: (RNAi) WBPaper00028369
- nhr-122: (RNAi) WBPaper00048645
- cnd-1: (RNAi) WBPaper00048645
- eftu-2: (RNAi) WBPaper00042355
- gei-4: (RNAi) WBPaper00042204
- swsn-4: (RNAi) WBPaper00065308
- jun-1: (RNAi) WBPaper00040863; (RNAi) WBPaper00048645
- act-1: (RNAi) WBPaper00043917
- nhr-44: (RNAi) WBPaper00042204
- ntl-11: (RNAi) WBPaper00065308
- ddi-1: (allele) WBPaper00049977
- skn-1: (allele) WBPaper00049977; (allele) WBPaper00057217; (RNAi) WBPaper00030735; 14 more
- rps-14: (RNAi) WBPaper00034755; (RNAi) WBPaper00043917
- D2030.2: (allele) WBPaper00035985
- his-40: (RNAi) WBPaper00041129
- tomm-40: (RNAi) WBPaper00038075; (RNAi) WBPaper00042204
- atp-3: (RNAi) WBPaper00049830
- F40D4.13: (RNAi) WBPaper00046421
- fbxb-41: (RNAi) WBPaper00046421
- cyd-1: (allele) WBPaper00026839
- syx-18: (RNAi) WBPaper00041129
- wrm-1: (RNAi) WBPaper00026704
- egl-43: (RNAi) WBPaper00028986; (RNAi) WBPaper00030769; (RNAi) WBPaper00032298
- inx-1: (allele) WBPaper00003363
- hpo-39: (RNAi) WBPaper00040559
- ceh-38: (RNAi) WBPaper00035891
- nhr-66: (RNAi) WBPaper00040863
- noah-2: (RNAi) WBPaper00046421
- nhr-21: (RNAi) WBPaper00048645
- tcl-2: (allele) WBPaper00005832
- ceh-37: (RNAi) WBPaper00048645
- Y39B6A.42: (RNAi) WBPaper00043917
- suf-1 (Suppressor of forked domain-containing protein): (RNAi) WBPaper00042204
- tald-1 (Transaldolase): (RNAi) WBPaper00042204
- D2096.14: (RNAi) WBPaper00042204; (RNAi) WBPaper00065308
- vep-1: (RNAi) WBPaper00048645
- nfyb-1 (Nuclear transcription factor Y subunit nfyb-1): (RNAi) WBPaper00048645
- ech-1.2: (RNAi) WBPaper00031865
- F26D2.14: (RNAi) WBPaper00046421
- cri-3: (RNAi) WBPaper00031865
- aha-1: (RNAi) WBPaper00048645
- nhr-110: (RNAi) WBPaper00048645
- nhr-41: (RNAi) WBPaper00048645
- sna-3: (RNAi) WBPaper00042204; (RNAi) WBPaper00043917
- ntl-2.1: (RNAi) WBPaper00065308
- eyg-1 (Homeobox domain-containing protein): (RNAi) WBPaper00048645
- pho-1: (RNAi) WBPaper00042204
- dpy-22: (RNAi) WBPaper00049830; (RNAi) WBPaper00065308
- abhd-11.2: (RNAi) WBPaper00042204
- atp-4: (RNAi) WBPaper00049830
- nhr-186: (RNAi) WBPaper00048645
- let-526: (RNAi) WBPaper00040280; (RNAi) WBPaper00065308
- let-363: (RNAi) WBPaper00041212
- let-19: (RNAi) WBPaper00024228
- mys-1: (RNAi) WBPaper00061351
- rpc-25: (RNAi) WBPaper00042204
- sec-23: (RNAi) WBPaper00041129; (RNAi) WBPaper00043917
- set-24: (RNAi) WBPaper00065308
- nduf-7: (RNAi) WBPaper00042204
- sly-1: (RNAi) WBPaper00031865; (RNAi) WBPaper00040559
- his-17: (RNAi) WBPaper00041129
- egl-20: (RNAi) WBPaper00036044; (RNAi) WBPaper00043969
- scpl-4: (RNAi) WBPaper00042204
- lin-49: (RNAi) WBPaper00065308
- Y69H2.1: (RNAi) WBPaper00046421
- osr-1 (TPR_REGION domain-containing protein): (RNAi) WBPaper00048645
- ceh-6 (Homeobox protein ceh-6): (RNAi) WBPaper00035475
- sem-5: (allele) WBPaper00035553
- nhr-173 (Nuclear receptor): (RNAi) WBPaper00042204
- nhr-218: (RNAi) WBPaper00048645
- tbx-33: (RNAi) WBPaper00046953
- his-15: (RNAi) WBPaper00041129
- ces-2: (RNAi) WBPaper00005413; (RNAi) WBPaper00048645
- fat-6: (RNAi) WBPaper00041129
- frh-1: (RNAi) WBPaper00041842
- bli-3: (RNAi) WBPaper00040565
- daf-2: (allele) WBPaper00031230
- tbc-1: (RNAi) WBPaper00031865
- pyp-1: (RNAi) WBPaper00042204; (RNAi) WBPaper00065308
- tra-1: (RNAi) WBPaper00048645
- cdk-8: (RNAi) WBPaper00065308
- syd-9: (allele) WBPaper00027711
- hsp-1 (Heat shock protein hsp-1): (RNAi) WBPaper00035216
- K01A2.12: (RNAi) WBPaper00025063
- C05C8.7: (RNAi) WBPaper00041129
- cyp-33C11: (RNAi) WBPaper00046421
- F44A2.7: (RNAi) WBPaper00046421
- set-26: (RNAi) WBPaper00065308
- vtip-1: (RNAi) WBPaper00041129
- tag-353: (RNAi) WBPaper00031865
- mdt-4: (RNAi) WBPaper00065308
- C07F11.2: (RNAi) WBPaper00031865
- eri-1: (RNAi) WBPaper00035475
- rab-5: (RNAi) WBPaper00038424
- rpl-36A: (RNAi) WBPaper00043917
- cdc-48.2: (RNAi) WBPaper00049830
- ZK1127.5: (RNAi) WBPaper00042204
- lin-28: (RNAi) WBPaper00035157; (RNAi) WBPaper00048645
- gob-1: (RNAi) WBPaper00041129
- F44D12.8: (RNAi) WBPaper00046421
- flr-3: (allele) WBPaper00066134
- pat-9 (C2H2-type domain-containing protein;Zinc finger protein pat-9): (RNAi) WBPaper00048645
- natc-1: (RNAi) WBPaper00031865
- elt-4: (RNAi) WBPaper00037674
- K11D12.12: (RNAi) WBPaper00048645
- mog-7: (RNAi) WBPaper00048645
- pbs-4: (RNAi) WBPaper00041129
- gskl-2: (RNAi) WBPaper00031865
- F14B6.4: (RNAi) WBPaper00042204
- ccf-1: (RNAi) WBPaper00065308
- grld-1: (RNAi) WBPaper00037743
- lrp-1: (RNAi) WBPaper00040828
- C44F1.1: (RNAi) WBPaper00046421
- T22H9.1: (RNAi) WBPaper00042204
- ifo-1: (RNAi) WBPaper00041129
- mdt-15: (allele) WBPaper00056290; (RNAi) WBPaper00036254; (RNAi) WBPaper00027707; 2 more
- T15B7.1: (RNAi) WBPaper00046421
- mps-2: (RNAi) WBPaper00025063
- sls-2.14: (RNAi) WBPaper00046421
- ell-1: (RNAi) WBPaper00040146
- E01A2.11: (RNAi) WBPaper00054913
- ndub-11: (RNAi) WBPaper00042204
- glp-4: (RNAi) WBPaper00040559
- mxl-3: (RNAi) WBPaper00048645
- pmk-1: (RNAi) WBPaper00033094; (RNAi) WBPaper00040565
- osm-7: (RNAi) WBPaper00042204
- gap-2: (allele) WBPaper00005245
- hmgr-1 (3-hydroxy-3-methylglutaryl coenzyme A reductase): (RNAi) WBPaper00035302
- his-45: (RNAi) WBPaper00041129
- vha-14: (RNAi) WBPaper00042204
- eif-3.F: (RNAi) WBPaper00040559
- tba-4: (RNAi) WBPaper00059214
- sna-2: (RNAi) WBPaper00042204
- F52C6.3: (RNAi) WBPaper00042204
- ceh-43: (RNAi) WBPaper00048645
- zyg-1 (putative serine/threonine-protein kinase zyg-1): (RNAi) WBPaper00032463
- mbr-1: (RNAi) WBPaper00048645
- gars-1: (RNAi) WBPaper00040559
- tag-267: (RNAi) WBPaper00042204
- sop-3: (RNAi) WBPaper00065308
- let-391: (RNAi) WBPaper00048645
- nsf-1: (RNAi) WBPaper00040559
- zip-6: (RNAi) WBPaper00048645
- vhl-1: (allele) WBPaper00040863; (RNAi) WBPaper00040863
- ran-4: (RNAi) WBPaper00049830
- dlc-1: (RNAi) WBPaper00035192
- tin-44: (RNAi) WBPaper00042204
- sma-9: (RNAi) WBPaper00048645
- nhr-101: (allele) WBPaper00048645; (RNAi) WBPaper00048645
- nhr-45: (allele) WBPaper00036254; (allele) WBPaper00056290; (RNAi) WBPaper00048645
- hda-1: (RNAi) WBPaper00049830; (RNAi) WBPaper00054913; (RNAi) WBPaper00061826; 1 more
- snfc-5: (RNAi) WBPaper00040280; (RNAi) WBPaper00065308
- syf-1: (RNAi) WBPaper00043917
- daf-16: (allele) WBPaper00025199; (allele) WBPaper00040863; (RNAi) WBPaper00034717; 7 more
- gck-3 (Germinal center kinase 3): (RNAi) WBPaper00037955
- ZK970.t4: (RNAi) WBPaper00050142
- hcp-4: (RNAi) WBPaper00065308
- cep-1: (RNAi) WBPaper00048645
- utp-11: (RNAi) WBPaper00042204
- bop-1: (RNAi) WBPaper00042204
- mig-5: (allele) WBPaper00027345
- cbp-1: (allele) WBPaper00049891; (RNAi) WBPaper00035483; (RNAi) WBPaper00041129; 2 more
- amo-9: (allele) WBPaper00003363
- ZK218.7: (RNAi) WBPaper00046421
- ced-10: (RNAi) WBPaper00041129
- ZK1127.4: (RNAi) WBPaper00042204
- tlf-1: (RNAi) WBPaper00035891
- eif-2Bgamma: (RNAi) WBPaper00042204
- dsh-2 (DiSHevelled related): (RNAi) WBPaper00036044
- par-5: (RNAi) WBPaper00034717; (RNAi) WBPaper00041129
- K10H10.4: (RNAi) WBPaper00046421
- alr-1: (RNAi) WBPaper00048645
- sel-9: (allele) WBPaper00049977
- Y116F11B.14: (RNAi) WBPaper00042204
- cyc-1: (RNAi) WBPaper00042204
- gei-17: (RNAi) WBPaper00035891; (RNAi) WBPaper00048645
- lin-31: (allele) WBPaper00035553
- nhr-71: (RNAi) WBPaper00048645
- F37B12.3: (RNAi) WBPaper00041129
- tir-1: (RNAi) WBPaper00031865; (RNAi) WBPaper00006488; (RNAi) WBPaper00029438; 1 more
- ets-9: (RNAi) WBPaper00048645
- sec-6: (RNAi) WBPaper00041129
- nhr-74: (RNAi) WBPaper00042204; (RNAi) WBPaper00048645
- pas-7: (RNAi) WBPaper00043917
- ceh-17: (allele) WBPaper00036308
- hpo-34: (RNAi) WBPaper00041129
- pry-1: (RNAi) WBPaper00036044
- C46H11.7: (RNAi) WBPaper00031865
- clec-106: (RNAi) WBPaper00046421
- B0412.6: (RNAi) WBPaper00042204
- rpn-1 (26S proteasome non-ATPase regulatory subunit 2): (RNAi) WBPaper00041129
- mec-17: (allele) WB:WBVar00266627
- memi-2: (RNAi) WBPaper00048645
- cdc-48.1: (RNAi) WBPaper00031857; (RNAi) WBPaper00049830
- F58F12.1: (RNAi) WBPaper00046421
- xbp-1: (allele) WBPaper00005432; (RNAi) WBPaper00035302; (RNAi) WBPaper00036413; 6 more
- ttx-3: (allele) WBPaper00004727; (allele) WBPaper00031874
- cct-1: (allele) WBPaper00027345; (RNAi) WBPaper00043917
- his-73: (RNAi) WBPaper00041129
- unc-53: (RNAi) WBPaper00031865
- elf-1: (RNAi) WBPaper00048645
- nhr-94: (RNAi) WBPaper00048645
- egl-18 (Putative transcription factor egl-18): (RNAi) WBPaper00004833; (RNAi) WBPaper00035891; (RNAi) WBPaper00046953
- atfs-1 (Stress activated transcription factor atfs-1): (allele) WBPaper00041370; (allele) WBPaper00045829; (allele) WBPaper00050412; 6 more
- unc-87: (RNAi) WBPaper00042204
- W10D5.5: (RNAi) WBPaper00048645
- plp-1: (RNAi) WBPaper00032400
- Y52B11A.10: (RNAi) WBPaper00042204
- T27C4.7: (RNAi) WBPaper00048645
- lid-1: (RNAi) WBPaper00045710
- clec-178: (RNAi) WBPaper00031184; (RNAi) WBPaper00031617; (RNAi) WBPaper00039783; 3 more
- T25B9.9 (6-phosphogluconate dehydrogenase, decarboxylating): (RNAi) WBPaper00042204
- rpb-11: (RNAi) WBPaper00049830
- ztf-31: (RNAi) WBPaper00048645
- npp-3: (RNAi) WBPaper00041129
- pqm-1: (RNAi) WBPaper00040863; (RNAi) WBPaper00048645
- ZK546.19: (RNAi) WBPaper00065308
- rnf-113 (putative E3 ubiquitin-protein ligase rnf113): (RNAi) WBPaper00048645
- nhr-268: (RNAi) WBPaper00048645
- ztf-20: (RNAi) WBPaper00048645
- pri-1 (DNA primase small subunit): (RNAi) WBPaper00042204
- epc-1: (RNAi) WBPaper00042204; (RNAi) WBPaper00065308
- mrpl-2: (RNAi) WBPaper00042204
- F11C7.2: (RNAi) WBPaper00042204
- K09H9.8: (RNAi) WBPaper00031865
- arf-1: (allele) WBPaper00027612
- cyl-1: (RNAi) WBPaper00046421
- mkk-4: (RNAi) WBPaper00049830
- erfa-3: (RNAi) WBPaper00043917
- dsc-1: (RNAi) WBPaper00048645
- pax-3: (RNAi) WBPaper00048645
- math-33: (RNAi) WBPaper00040280
- F28C6.11: (RNAi) WBPaper00043917
- ari-1.3: (RNAi) WBPaper00031865
- R151.8: (RNAi) WBPaper00042204
- ceh-14: (allele) WBPaper00036308
- apm-1: (RNAi) WBPaper00043917
- lin-39: (allele) WBPaper00005609; (allele) WBPaper00028766; (RNAi) WBPaper00028766; 1 more
- nsy-1: (allele) WBPaper00039783; (RNAi) WBPaper00031865; (RNAi) WBPaper00029438; 2 more
- ntl-4: (RNAi) WBPaper00065308
- sre-11: (RNAi) WBPaper00048645
- wdr-23: (RNAi) WBPaper00049830
- D2030.7: (RNAi) WBPaper00048645
- cit-1.2: (RNAi) WBPaper00005411
- ykt-6: (RNAi) WBPaper00034768; (RNAi) WBPaper00041129
- oaz-1: (RNAi) WBPaper00031865
- lin-3: (allele) WBPaper00057074
- lit-1: (RNAi) WBPaper00026622; (RNAi) WBPaper00024976; (RNAi) WBPaper00036044
- ces-1: (allele) WBPaper00033118
- pro-2: (RNAi) WBPaper00065308
- lin-12: (allele) WBPaper00027035
- met-2: (allele) WBPaper00050412
- hbl-1: (RNAi) WBPaper00032974; (RNAi) WBPaper00048645
- tnc-2: (RNAi) WBPaper00046421
- K10H10.15: (RNAi) WBPaper00046421
- chd-7: (RNAi) WBPaper00065308
- baf-1: (RNAi) WBPaper00042204
- nstp-3: (RNAi) WBPaper00042204
- clc-8: (RNAi) WBPaper00042204
- sec-11: (RNAi) WBPaper00049830
- pals-25: (RNAi) WBPaper00064532
- C17G10.13: (RNAi) WBPaper00046421
- rps-29: (RNAi) WBPaper00042204
- egl-46: (allele) WBPaper00045993; (RNAi) WBPaper00048645
- rsp-2: (RNAi) WBPaper00042204
- pifk-1B (Phosphatidylinositol 4-kinase beta): (RNAi) WBPaper00043917
- prx-5: (RNAi) WBPaper00048645
- F08B1.8: (RNAi) WBPaper00041045
- nhr-10: (RNAi) WBPaper00036254; (RNAi) WBPaper00048645
- C14B1.2: (RNAi) WBPaper00043917
- mom-1 (Protein-serine O-palmitoleoyltransferase porcupine): (RNAi) WBPaper00036044
- F43C11.7: (RNAi) WBPaper00048645
- bcl-11: (RNAi) WBPaper00048645
- ckr-1 (G-protein coupled receptors family 1 profile domain-containing protein): (RNAi) WBPaper00046421
- fbxb-119 (F-box associated domain-containing protein): (RNAi) WBPaper00042204
- lin-29: (RNAi) WBPaper00040863
- deg-3: (allele) WBPaper00054844
- chaf-1: (RNAi) WBPaper00065308
- Y116A8C.50: (RNAi) WBPaper00048645
- pigs-1: (RNAi) WBPaper00041129
- nhr-54: (RNAi) WBPaper00048645
- F30F8.10: (RNAi) WBPaper00031865
- rps-11: (RNAi) WBPaper00046421
- nhr-25: (RNAi) WBPaper00006295; (RNAi) WBPaper00024664; (RNAi) WBPaper00037897; 1 more
- hsp-6: (RNAi) WBPaper00049830
- lin-48 (Transcription factor ovo-like homolog lin-48): (RNAi) WBPaper00048645
- cel-1: (RNAi) WBPaper00041212
- lin-17: (allele) WBPaper00024898; (RNAi) WBPaper00036044
- F47B7.2: (RNAi) WBPaper00046421
- rgr-1: (RNAi) WBPaper00065308
- ref-2: (RNAi) WBPaper00033076
- rmd-1: (RNAi) WBPaper00042204
- ceh-86: (RNAi) WBPaper00042204
- ZK970.t2: (RNAi) WBPaper00050142
- T08E11.1: (RNAi) WBPaper00046421
- efl-1: (RNAi) WBPaper00004998
- rpl-19: (RNAi) WBPaper00043917
- dpy-20: (RNAi) WBPaper00048645
- ham-1: (RNAi) WBPaper00046953; (RNAi) WBPaper00048645
- cyc-2.1: (RNAi) WBPaper00042204
- klf-1: (RNAi) WBPaper00040863
- duxl-1: (RNAi) WBPaper00048645
- sca-1: (RNAi) WBPaper00041129; (RNAi) WBPaper00042204
- spd-5: (RNAi) WBPaper00013494
- cri-1: (RNAi) WBPaper00031865
- algn-11: (RNAi) WBPaper00041129
- lact-8: (RNAi) WBPaper00046421
- rod-1: (RNAi) WBPaper00032463
- eef-1A.1: (RNAi) WBPaper00039783
- mex-3: (RNAi) WBPaper00046960
- cct-4: (RNAi) WBPaper00043917
- F16C3.2 (DUF19 domain-containing protein): (RNAi) WBPaper00042204
- gldi-1: (RNAi) WBPaper00042204
- nhr-233: (RNAi) WBPaper00048645
- gspd-1: (RNAi) WBPaper00041129
- uev-3: (RNAi) WBPaper00049830
- ceh-24: (RNAi) WBPaper00048645
- kin-1: (RNAi) WBPaper00045710
- kin-19: (RNAi) WBPaper00036044
- gei-3: (RNAi) WBPaper00048645
- nhr-6: (RNAi) WBPaper00048645
- dpy-30: (RNAi) WBPaper00040280
- cdk-1: (RNAi) WBPaper00042204
- kqt-1: (RNAi) WBPaper00031865
- sod-2: (RNAi) WBPaper00049830
- siah-1: (RNAi) WBPaper00031865
- nhr-68: (allele) WBPaper00042204; (RNAi) WBPaper00042204; (RNAi) WBPaper00048645
- R10E11.13: (RNAi) WBPaper00003050
- arp-1: (RNAi) WBPaper00041129
- mek-2: (RNAi) WBPaper00049830
- ceh-40 (Homeobox protein ceh-40): (RNAi) WBPaper00048645
- eif-2gamma: (RNAi) WBPaper00041065
- sri-15: (RNAi) WBPaper00031865
- srh-231: (RNAi) WBPaper00031865
- mat-1: (RNAi) WBPaper00031865
- axl-1: (RNAi) WBPaper00036044
- cone-1 (Protein CASP): (RNAi) WBPaper00048645
- par-3: (RNAi) WBPaper00041129
- rpl-35A: (RNAi) WBPaper00046421; (RNAi) WBPaper00043917
- lim-6: (allele) WBPaper00049336
- nhr-154: (RNAi) WBPaper00048645
- nhr-147: (RNAi) WBPaper00048645
- mep-1: (RNAi) WBPaper00054913
- ptr-11: (RNAi) WBPaper00031865
- T27A3.5: (RNAi) WBPaper00031865
- lin-18: (RNAi) WBPaper00036044
- prp-4: (RNAi) WBPaper00042204
- xpo-2: (RNAi) WBPaper00043917
- tbb-2: (RNAi) WBPaper00059214
- tbx-35: (allele) WBPaper00034727
- fau-1 (Ubiquitin-like domain-containing protein): (RNAi) WBPaper00046421
- lido-11: (RNAi) WBPaper00046421
- W09H1.4: (RNAi) WBPaper00041129
- C06G4.6: (RNAi) WBPaper00005411
- rpl-13: (RNAi) WBPaper00046421
- let-711: (RNAi) WBPaper00041129; (RNAi) WBPaper00065308
- T23B12.13: (RNAi) WBPaper00031865
- jkk-1: (RNAi) WBPaper00049830
- emb-52: (allele) WBPaper00003363
- pie-1 (Pharynx and intestine in excess protein 1): (RNAi) WBPaper00048645
- C07H6.10: (RNAi) WBPaper00032974
- col-71: (RNAi) WBPaper00046421
- rps-3A: (RNAi) WBPaper00046421
- T26G10.1: (RNAi) WBPaper00042204
- plc-3: (RNAi) WBPaper00033094
- mau-2: (allele) WBPaper00054564
- elk-2: (RNAi) WBPaper00026783
- K11G9.11: (allele) WBPaper00045993
- daf-15: (RNAi) WBPaper00045460
- R13H8.4: (allele) WBPaper00040863
- nhr-3: (RNAi) WBPaper00048645
- Y37E11AM.3: (RNAi) WBPaper00042204
- nuo-1: (RNAi) WBPaper00042204
- fasn-1: (RNAi) WBPaper00041129
- gld-3: (RNAi) WBPaper00046960
- mma-1: (RNAi) WBPaper00042204
- spt-5: (RNAi) WBPaper00065308
- taf-5: (RNAi) WBPaper00065308
- R13H8.5: (allele) WBPaper00025199; (allele) WBPaper00040863
- sur-2: (allele) WBPaper00035553
- let-92: (RNAi) WBPaper00049830
- fah-1: (RNAi) WBPaper00036083
- AH9.7: (RNAi) WBPaper00046421
- F55F8.2: (RNAi) WBPaper00042204
- F58H7.5: (RNAi) WBPaper00046421
- R151.13: (RNAi) WBPaper00046421
- dpy-21: (RNAi) WBPaper00065308
- rba-1: (RNAi) WBPaper00065308
- rbm-22: (RNAi) WBPaper00042204; (RNAi) WBPaper00048645
- ftt-2: (RNAi) WBPaper00034717
- lsy-12: (RNAi) WBPaper00065308
- cab-1: (RNAi) WBPaper00042204
- R13H8.6: (allele) WBPaper00025199; (allele) WBPaper00040863
- C18A3.3: (RNAi) WBPaper00043917
- vhp-1: (RNAi) WBPaper00041045; (RNAi) WBPaper00049830
- nhr-178: (RNAi) WBPaper00048645
- elt-1: (RNAi) WBPaper00032062; (RNAi) WBPaper00048645
- elpc-2: (RNAi) WBPaper00046421
- rab-3: (allele) WBPaper00027711
- mps-3: (RNAi) WBPaper00025063
- dot-1.5: (RNAi) WBPaper00065308
- C52B9.19: (RNAi) WBPaper00048645
- cest-27: (RNAi) WBPaper00031865
- tra-4: (RNAi) WBPaper00046421
- C02B4.t2: (RNAi) WBPaper00042204; (RNAi) WBPaper00048645
- dve-1: (allele) WBPaper00031084; (RNAi) WBPaper00035891; (RNAi) WBPaper00040863; 4 more
- hlh-30: (RNAi) WBPaper00040863; (RNAi) WBPaper00042178
- nhr-169: (RNAi) WBPaper00048645
- end-3: (RNAi) WBPaper00048645
- athp-3: (RNAi) WBPaper00048645
- C34F6.9: (RNAi) WBPaper00048645
- unc-73: (allele) WBPaper00032941
- mrpl-1: (allele) WBPaper00042060
- cwn-2: (RNAi) WBPaper00036044; (RNAi) WBPaper00043969
- nhr-271: (RNAi) WBPaper00048645
- K04G7.1 (Integrase zinc-binding domain-containing protein): (RNAi) WBPaper00042204
- taf-4 (Transcription initiation factor TFIID subunit 4): (RNAi) WBPaper00004890
- wago-5: (RNAi) WBPaper00031865
- H12C20.7: (allele) WBPaper00048645; (RNAi) WBPaper00048645
- his-27: (RNAi) WBPaper00041129
- nhr-116: (RNAi) WBPaper00040863
- Y69E1A.5: (RNAi) WBPaper00046421
- ceh-18: (RNAi) WBPaper00049830
- mps-1: (RNAi) WBPaper00025063
- asg-1: (RNAi) WBPaper00042204
- ints-7: (RNAi) WBPaper00042204
- unc-116: (RNAi) WBPaper00041129
- let-418: (RNAi) WBPaper00054913
- zip-7: (RNAi) WBPaper00048645
- tlk-1: (RNAi) WBPaper00006181
